GO term: ribitol beta-1,4-xylosyltransferase activity
Species: Bos taurus
Database: Gene Ontology annotations
Description: Catalysis of the reaction: UDP-D-xylose + D-ribitol 5-phosphate-R = UDP + beta1,4-xylosyl-D-ribitol 5-phosphate-R.
Identifier: GO:0120053
Parent terms: is a UDP-xylosyltransferase activity
Aspect: molecular function
Evidence codes: IBA biological aspect of ancestor; IEA electronic annotation

Genes annotated directly (1):
- RXYLT1 (ribitol xylosyltransferase 1): enables, IEA; IBA
